GO term: G-rich strand telomeric DNA binding
Species: Rattus norvegicus
Database: Gene Ontology annotations
Description: Binding to G-rich, single-stranded, telomere-associated DNA.
Identifier: GO:0098505
Parent terms: is a single-stranded telomeric DNA binding
Aspect: molecular function
Evidence codes: IBA biological aspect of ancestor; IDA direct assay; IEA electronic annotation; ISO sequence orthology

Genes annotated directly (4):
- Hnrnpa2b1 (heterogeneous nuclear ribonucleoprotein A2/B1): enables, IDA (part of DNA geometric change) PMID:23184978
- Pot1 (protection of telomeres 1): enables, IBA; ISO
- Pot1b (protection of telomeres 1B): enables, IBA
- Terf2 (telomeric repeat binding factor 2): enables, IBA; IEA; ISO

Genes annotated directly: enables, ISO (6):
- Ctc1 (CST telomere replication complex component 1)
- Hnrnpa1 (heterogeneous nuclear ribonucleoprotein A1)
- Nabp2 (nucleic acid binding protein 2)
- Rpa1 (replication protein A1)
- Rpa2 (replication protein A2)
- Terf1 (telomeric repeat binding factor 1)
